Organism: Homo sapiens
Source: Gene Ontology annotations
Aspect: cellular component
Evidence codes: EXP inferred from experiment; IBA biological aspect of ancestor; IC inferred by curator; IDA direct assay; IEA electronic annotation; ISS sequence or structural similarity; TAS traceable author statement

Genes annotated directly (36):
- ATP6AP1 (ATPase H+ transporting accessory protein 1): located in, EXP PMID:27231034; IEA
- BCAP31 (B cell receptor associated protein 31): located in, EXP PMID:11042173; EXP PMID:9396746; IEA
- ERGIC1: located in, EXP PMID:15308636; IEA
- ERGIC3 (ERGIC and golgi 3): located in, EXP PMID:15308636; IEA
- GOLGA2 (golgin A2): located in, EXP PMID:11781572; TAS; IEA
- GORASP1 (golgi reassembly stacking protein 1): located in, EXP PMID:11781572; TAS; IEA
- KDELR1 (KDEL endoplasmic reticulum protein retention receptor 1): located in, TAS; ISS; IEA
- LAMP5 (lysosome associated membrane protein 5): located in, IDA PMID:21642595; IEA
- LMAN1 (lectin, mannose binding 1): located in, IDA PMID:12717434; TAS; IEA
- MCFD2 (multiple coagulation factor deficiency 2, ER cargo receptor complex subunit): located in, IDA PMID:12717434; TAS
- MPPE1 (metallophosphoesterase 1): located in, EXP PMID:19837036; IEA
- NAT8 (N-acetyltransferase 8 (putative)): located in, IDA PMID:19011241; EXP PMID:24556617; IEA
- NAT8B (N-acetyltransferase 8B (putative, gene/pseudogene)): located in, IDA PMID:19011241; EXP PMID:24556617; IEA
- PLPP3 (phospholipid phosphatase 3): located in, IDA PMID:23591818; IEA
- PRRG4 (proline rich and Gla domain 4): located in, EXP PMID:28859078; IEA
- RAB2A (RAB2A, member RAS oncogene family): located in, EXP PMID:17081065; IEA
- RAB43 (RAB43, member RAS oncogene family): located in, IDA PMID:29069590; IEA
- SEC22B (SEC22 homolog B, vesicle trafficking protein): located in, TAS; ISS; IEA
- SLC35H1 (solute carrier family 35 member H1): located in, EXP PMID:20837470; IEA
- STING1 (stimulator of interferon response cGAMP interactor 1): is active in, IDA PMID:25636800; IDA PMID:32690950; IDA PMID:37832545; IDA PMID:41639452; 3 more | located in, IDA PMID:30842662; IEA
- STX17 (syntaxin 17): located in, EXP PMID:23006999; IEA
- STX5 (syntaxin 5): located in, TAS; ISS; IEA
- SURF4 (surfeit 4): located in, EXP PMID:18287528; IEA
- TM6SF2 (transmembrane 6 superfamily member 2): is active in, IBA | located in, IDA PMID:24927523; EXP PMID:25566323; IEA
- TMED1 (transmembrane p24 trafficking protein 1): located in, EXP PMID:12237308; IEA
- TMED10 (transmembrane p24 trafficking protein 10): located in, EXP PMID:12237308; EXP PMID:32272059; EXP PMID:9382861; TAS; 1 more
- TMED2 (transmembrane p24 trafficking protein 2): located in, EXP PMID:12237308; TAS; IEA
- TMED3 (transmembrane p24 trafficking protein 3): located in, EXP PMID:12237308; TAS; IEA
- TRIP11 (thyroid hormone receptor interactor 11): located in, EXP PMID:25473115; IEA
- VMA12 (vacuolar ATPase assembly factor VMA12): located in, IDA PMID:26833330; IEA
- VMA21 (vacuolar ATPase assembly factor VMA21): located in, EXP PMID:23315026; IEA
- VPS13B (vacuolar protein sorting 13 homolog B): located in, EXP PMID:21865173; IDA PMID:21865173; IEA
- WHAMM (WASP homolog associated with actin, golgi membranes and microtubules): is active in, IBA | located in, IDA PMID:18614018
- YIF1A (Yip1 interacting factor homolog A, membrane trafficking protein): located in, EXP PMID:26077767; IEA
- YIF1B (Yip1 interacting factor homolog B, membrane trafficking protein): located in, EXP PMID:26077767; IEA
- ZDHHC9 (zDHHC palmitoyltransferase 9): is active in, IC PMID:34599882

Genes annotated directly: located in, TAS (29):
AREG, BET1, CALR, CD55, CD59, CNIH1, CNIH2, CNIH3, COG1, COL7A1, CSNK1D, CTSC, CTSZ, FOLR1, GALNT1, GOSR2, GRIA1, INS, MGAT1, PALS1, RAB1B, SERPINA1, TAP1, TAP2, TAPBP,
TBC1D20, TGFA, UVRAG, YKT6

Genes annotated directly: located in, TAS; IEA (4):
F8 F5 TMED9 TMED7

Genes annotated directly: located in, IEA (11):
COPZ2 OSBPL9 TMED5 ZDHHC20 OSBPL10 ERGIC2 DCSTAMP CLN8 LMAN1L ASPSCR1 LMAN2

Genes annotated directly: located in, ISS; IEA (5):
AZIN2 SPPL3 ROBO1 VMP1 PIEZO1

Complexes and other annotated entities (1):
- LMAN1-MCFD2 cargo receptor complex: located in, IDA PMID:12717434

GO term: endoplasmic reticulum-Golgi intermediate compartment membrane
The lipid bilayer surrounding any of the compartments of the endoplasmic reticulum (ER)-Golgi intermediate compartment system.
Identifier: GO:0033116
Synonyms: ER-Golgi intermediate compartment membrane
Parent terms: is a bounding membrane of organelle; part of endoplasmic reticulum-Golgi intermediate compartment
